Phenotype: Wide nose
Species: Homo sapiens
Database: Human Phenotype Ontology gene annotations
Description: Interalar distance more than two standard deviations above the mean for age, i.e., an apparently increased width of the nasal base and alae.
Identifier: HP:0000445
Synonyms: Broad nose; Increased breadth of nose; Increased nasal breadth; Increased nasal width; Increased width of nose
Parent terms: is a Abnormal nasal morphology

Genes with this phenotype in their diseases (137):
- ACBD6 (acyl-CoA binding domain containing 6): neurodevelopmental disorder with progressive movement abnormalities (OMIM:620785, 24/36)
- ACTB (actin beta): Baraitser-Winter cerebrofrontofacial syndrome (ORPHA:2995, very frequent)
- ACTG1 (actin gamma 1): Baraitser-Winter cerebrofrontofacial syndrome (ORPHA:2995, very frequent)
- ACY1 (aminoacylase 1): Aminoacylase 1 deficiency (ORPHA:137754, very rare)
- ADAMTS18 (ADAM metallopeptidase with thrombospondin type 1 motif 18): microcornea-myopic chorioretinal atrophy (OMIM:615458, 2/8)
- AIP (AHR interacting HSP90 co-chaperone): Acromegaly (ORPHA:963, very frequent)
- ALG12 (ALG12 alpha-1,6-mannosyltransferase): ALG12-congenital disorder of glycosylation (OMIM:607143); ALG12-CDG (ORPHA:79324, occasional)
- ARID1A (AT-rich interaction domain 1A): intellectual disability, autosomal dominant 14 (OMIM:614607, 3/4)
- ARID2 (AT-rich interaction domain 2): Coffin-Siris syndrome 6 (OMIM:617808, 3/3)
- ASPH (aspartate beta-hydroxylase): facial dysmorphism-lens dislocation-anterior segment abnormalities-spontaneous filtering blebs syndrome (OMIM:601552, occasional)
- ATP6V1B2 (ATPase H+ transporting V1 subunit B2): Zimmermann-Laband syndrome (ORPHA:3473, frequent)
- AVP (arginine vasopressin): neurohypophyseal diabetes insipidus (OMIM:125700)
- BRCC3 (BRCA1/BRCA2-containing complex subunit 3): Moyamoya angiopathy-short stature-facial dysmorphism-hypergonadotropic hypogonadism syndrome (ORPHA:280679, occasional)
- BUB1 (BUB1 mitotic checkpoint serine/threonine kinase): Mosaic variegated aneuploidy syndrome (ORPHA:1052, occasional)
- BUB1B (BUB1 mitotic checkpoint serine/threonine kinase B): Mosaic variegated aneuploidy syndrome (ORPHA:1052, occasional); mosaic variegated aneuploidy syndrome 1 (OMIM:257300)
- BUB3 (BUB3 mitotic checkpoint protein): Mosaic variegated aneuploidy syndrome (ORPHA:1052, occasional)
- CAMTA1 (calmodulin binding transcription activator 1): Non-progressive cerebellar ataxia with intellectual disability (ORPHA:314647, frequent)
- CCNQ (cyclin Q): syndactyly-telecanthus-anogenital and renal malformations syndrome (OMIM:300707, 1/1)
- CDH11 (cadherin 11): Elsahy-Waters syndrome (OMIM:211380, 2/2)
- CEP57 (centrosomal protein 57): Mosaic variegated aneuploidy syndrome (ORPHA:1052, occasional)
- CHD8 (chromodomain helicase DNA binding protein 8): intellectual developmental disorder with autism and macrocephaly (OMIM:615032, 15/15)
- CKAP2L (cytoskeleton associated protein 2L): Filippi syndrome (ORPHA:3255, very frequent)
- CLCF1 (cardiotrophin like cytokine factor 1): Crisponi syndrome (ORPHA:1545, very frequent)
- COG7 (component of oligomeric golgi complex 7): COG7-congenital disorder of glycosylation (OMIM:608779)
- COG8 (component of oligomeric golgi complex 8): COG8-congenital disorder of glycosylation (OMIM:611182, 1/4)
- COX7B (cytochrome c oxidase subunit 7B): Microphthalmia with linear skin defects syndrome (ORPHA:2556, frequent)
- CRELD1 (CRELD disulfide isomerase 1): Jeffries-Lakhani neurodevelopmental syndrome (OMIM:620771, 1/18)
- CRLF1 (cytokine receptor like factor 1): Cold-induced sweating syndrome 1 (OMIM:272430); Crisponi syndrome (ORPHA:1545, very frequent)
- DLK1 (delta like non-canonical Notch ligand 1): Temple syndrome due to paternal 14q32.2 hypomethylation (ORPHA:254531, occasional); Temple syndrome due to maternal uniparental disomy of chromosome 14 (ORPHA:96184, occasional); Kagami-Ogata syndrome due to paternal uniparental disomy of chromosome 14 (ORPHA:96334, occasional)
- DONSON (DNA replication fork stabilization factor DONSON): microcephaly-micromelia syndrome (OMIM:251230)
- DPF2 (double PHD fingers 2): Coffin-Siris syndrome 7 (OMIM:618027, 4/8)
- DVL1 (dishevelled segment polarity protein 1): Autosomal dominant Robinow syndrome (ORPHA:3107, very frequent)
- DVL3 (dishevelled segment polarity protein 3): Autosomal dominant Robinow syndrome (ORPHA:3107, very frequent)
- DYNC2H1 (dynein cytoplasmic 2 heavy chain 1): Short rib-polydactyly syndrome, Verma-Naumoff type (ORPHA:93271, frequent)
- DYNC2I1 (dynein 2 intermediate chain 1): Short rib-polydactyly syndrome, Verma-Naumoff type (ORPHA:93271, frequent)
- DYNC2I2 (dynein 2 intermediate chain 2): Short rib-polydactyly syndrome, Verma-Naumoff type (ORPHA:93271, frequent)
- EPG5 (ectopic P-granules 5 autophagy tethering factor): Vici syndrome (OMIM:242840, 1/27)
- ESCO2 (establishment of sister chromatid cohesion N-acetyltransferase 2): Juberg-Hayward syndrome (ORPHA:2319, very frequent)
- FGFR1 (fibroblast growth factor receptor 1): Hartsfield-Bixler-Demyer syndrome (OMIM:615465)
- FHL1 (four and a half LIM domains 1): Uruguay faciocardiomusculoskeletal syndrome (OMIM:300280, 2/3)
- FRAS1 (Fraser extracellular matrix complex subunit 1): Fraser syndrome 1 (OMIM:219000)
- FREM2 (FRAS1 related extracellular matrix 2): Fraser syndrome 2 (OMIM:617666, 1/4)
- FUCA1 (alpha-L-fucosidase 1): fucosidosis (OMIM:230000)
- FZD2 (frizzled class receptor 2): Autosomal dominant Robinow syndrome (ORPHA:3107, very frequent)
- GDF5 (growth differentiation factor 5): multiple synostoses syndrome 2 (OMIM:610017)
- GON4L (gon-4 like): Li-Takada-Miyake syndrome (OMIM:621212, 2/3)
- GPC4 (glypican 4): Keipert syndrome (OMIM:301026, 9/9)
- GPR101 (G protein-coupled receptor 101): Acromegaly (ORPHA:963, very frequent)
- GRIP1 (glutamate receptor interacting protein 1): Fraser syndrome 3 (OMIM:617667, 1/1)
- HCCS (holocytochrome c synthase): Microphthalmia with linear skin defects syndrome (ORPHA:2556, frequent)
- HDAC4 (histone deacetylase 4): 2q37 microdeletion syndrome (OMIM:600430)
- HMGA2 (high mobility group AT-hook 2): 12q14 microdeletion syndrome (ORPHA:94063, occasional)
- IDUA (alpha-L-iduronidase): Scheie syndrome (OMIM:607016)
- IFT80 (intraflagellar transport 80): Short rib-polydactyly syndrome, Verma-Naumoff type (ORPHA:93271, frequent)
- IL11RA (interleukin 11 receptor subunit alpha): craniosynostosis and dental anomalies (OMIM:614188, 1/2)
- INSR (insulin receptor): Donohue syndrome (ORPHA:508, occasional); Rabson-Mendenhall syndrome (ORPHA:769, occasional)
- INTS11 (integrator complex subunit 11): neurodevelopmental disorder with motor and language delay, ocular defects, and brain abnormalities (OMIM:620428, 3/3)
- KAT6B (lysine acetyltransferase 6B): genitopatellar syndrome (OMIM:606170); Genitopatellar syndrome (ORPHA:85201, very frequent)
- KATNB1 (katanin regulatory subunit B1): Lissencephaly syndrome, Norman-Roberts type (ORPHA:89844, frequent)
- KCNH1 (potassium voltage-gated channel subfamily H member 1): Zimmermann-Laband syndrome (ORPHA:3473, frequent); Temple-Baraitser syndrome (ORPHA:420561, frequent); Temple-Baraitser syndrome (OMIM:611816)
- KCNN3 (potassium calcium-activated channel subfamily N member 3): Zimmermann-Laband syndrome (ORPHA:3473, frequent)
- KDM2B (lysine demethylase 2B): neurodevelopmental disorder with congenital cardiac defects and variable renal and ocular abnormalities (OMIM:621474, 1/1)
- KDM6A (lysine demethylase 6A): Kabuki syndrome 1 (OMIM:147920, 1/1)
- KDM6B (lysine demethylase 6B): neurodevelopmental disorder with coarse facies and mild distal skeletal abnormalities (OMIM:618505, 2/2)
- KICS2 (KICSTOR subunit 2): autosomal recessive intellectual developmental disorder 83 (OMIM:621100, 2/6)
- KIF11 (kinesin family member 11): Microcephaly-chorioretinopathy-lymphedema syndrome (ORPHA:2526, occasional)
- KMT2A (lysine methyltransferase 2A): Wiedemann-Steiner syndrome (OMIM:605130)
- KMT2D (lysine methyltransferase 2D): Kabuki syndrome 1 (OMIM:147920, 1/1)
- LARP7 (La ribonucleoprotein 7, transcriptional regulator): microcephalic primordial dwarfism, Alazami type (OMIM:615071, 9/9); Alazami syndrome (ORPHA:319671, very frequent)
- LEMD3 (LEM domain containing 3): 12q14 microdeletion syndrome (ORPHA:94063, occasional)
- LMBRD2 (LMBR1 domain containing 2): developmental delay with variable neurologic and brain abnormalities (OMIM:619694, 1/10)
- LMX1B (LIM homeobox transcription factor 1 beta): 9q33.3q34.11 microdeletion syndrome (ORPHA:495818, occasional)
- LRRC7 (leucine rich repeat containing 7): autosomal dominant intellectual developmental disorder 77 (OMIM:621415, 1/1)
- MAN1B1 (mannosidase alpha class 1B member 1): MAN1B1-CDG (ORPHA:397941, occasional); Rafiq syndrome (OMIM:614202, 2/9)
- MEG3 (maternally expressed 3): Temple syndrome due to paternal 14q32.2 hypomethylation (ORPHA:254531, occasional); Temple syndrome due to maternal uniparental disomy of chromosome 14 (ORPHA:96184, occasional); Kagami-Ogata syndrome due to paternal uniparental disomy of chromosome 14 (ORPHA:96334, occasional)
- MEGF8 (multiple EGF like domains 8): Carpenter syndrome (ORPHA:65759, frequent)
- MGP (matrix Gla protein): Keutel syndrome (ORPHA:85202, very frequent)
- MOGS (mannosyl-oligosaccharide glucosidase): MOGS-congenital disorder of glycosylation (OMIM:606056, 1/1); MOGS-CDG (ORPHA:79330, frequent)
- NANS (N-acetylneuraminate synthase): spondyloepimetaphyseal dysplasia, Genevieve type (OMIM:610442)
- NDE1 (nudE neurodevelopment protein 1): Lissencephaly syndrome, Norman-Roberts type (ORPHA:89844, frequent)
- NDUFB11 (NADH:ubiquinone oxidoreductase subunit B11): Microphthalmia with linear skin defects syndrome (ORPHA:2556, frequent)
- NOTCH2 (notch receptor 2): acroosteolysis dominant type (OMIM:102500); Hajdu-Cheney syndrome (ORPHA:955, frequent)
- OTUD6B (OTU deubiquitinase 6B): Early-onset seizures-distal limb anomalies-facial dysmorphism-global developmental delay syndrome (ORPHA:505237, frequent)
- PAFAH1B1 (platelet activating factor acetylhydrolase 1b regulatory subunit 1): 17p13.3 microduplication syndrome (ORPHA:217385, very frequent)
- PAM16 (presequence translocase associated motor 16): autosomal recessive spondylometaphyseal dysplasia, Megarbane type (OMIM:613320)
- PHGDH (phosphoglycerate dehydrogenase): Neu-Laxova syndrome 1 (OMIM:256520, 1/3)
- PIGG (phosphatidylinositol glycan anchor biosynthesis class G (EMM blood group)): Early-onset epilepsy-intellectual disability-brain anomalies syndrome (ORPHA:488635, occasional)
- POR (cytochrome p450 oxidoreductase): Antley-Bixler syndrome with genital anomalies and disordered steroidogenesis (OMIM:201750, 1/3)
- POU4F1 (POU class 4 homeobox 1): Non-progressive cerebellar ataxia with intellectual disability (ORPHA:314647, frequent)
- PPFIA3 (PPFI scaffold protein A3): PPFIA3-related neurodevelopmental disorder (OMIM:621122, 1/1)
- PPP1CB (protein phosphatase 1 catalytic subunit beta): Noonan syndrome-like disorder with loose anagen hair 2 (OMIM:617506, 2/8)
- PPP1R15B (protein phosphatase 1 regulatory subunit 15B): Primary microcephaly-mild intellectual disability-young-onset diabetes syndrome (ORPHA:391408, occasional)
- PRRX1 (paired related homeobox 1): agnathia-otocephaly complex (OMIM:202650, 1/1)
- PTEN (phosphatase and tensin homolog): Bannayan-Riley-Ruvalcaba syndrome (ORPHA:109, occasional)
- QRICH1 (glutamine rich 1): Ververi-Brady syndrome 1 (OMIM:617982, 1/3)
- RAB23 (RAB23, member RAS oncogene family): Carpenter syndrome (ORPHA:65759, frequent)
- RAI1 (retinoic acid induced 1): PMP22-RAI1 contiguous gene duplication syndrome (ORPHA:477817, occasional)
- RELN (reelin): Lissencephaly syndrome, Norman-Roberts type (ORPHA:89844, frequent)
- RNF125 (ring finger protein 125): Tenorio syndrome (OMIM:616260, 1/6)
- RNF2 (ring finger protein 2): Luo-Schoch-Yamamoto syndrome (OMIM:619460, 1/2)
- RPS6KA3 (ribosomal protein S6 kinase A3): Coffin-Lowry syndrome (OMIM:303600); Symptomatic form of Coffin-Lowry syndrome in female carriers (ORPHA:276630, occasional); Coffin-Lowry syndrome (ORPHA:192, frequent)
- RTL1 (retrotransposon Gag like 1): Temple syndrome due to paternal 14q32.2 hypomethylation (ORPHA:254531, occasional); Temple syndrome due to maternal uniparental disomy of chromosome 14 (ORPHA:96184, occasional); Kagami-Ogata syndrome due to paternal uniparental disomy of chromosome 14 (ORPHA:96334, occasional)
- SATB2 (SATB homeobox 2): SATB2-associated syndrome due to a chromosomal rearrangement (ORPHA:251028, occasional)
- SEC23A (SEC23 homolog A, COPII component): Craniolenticulosutural dysplasia (ORPHA:50814, very frequent)
- SETBP1 (SET binding protein 1): intellectual developmental disorder, autosomal dominant 29 (OMIM:616078, 1/6)
- SETD1A (SET domain containing 1A, histone lysine methyltransferase): neurodevelopmental disorder with speech impairment and dysmorphic facies (OMIM:619056, 6/15)
- SIN3A (SIN3 transcription regulator family member A): chromosome 15q24 deletion syndrome (OMIM:613406)
- SKIC3 (SKI3 subunit of superkiller complex): trichohepatoenteric syndrome 1 (OMIM:222470)
- SLC37A4 (solute carrier family 37 member 4): congenital disorder of glycosylation, type IIw (OMIM:619525, 1/1)
- SMARCA2 (SWI/SNF related BAF chromatin remodeling complex subunit ATPase 2): blepharophimosis-impaired intellectual development syndrome (OMIM:619293, 4/14)
- SMARCA4 (SWI/SNF related BAF chromatin remodeling complex subunit ATPase 4): intellectual disability, autosomal dominant 16 (OMIM:614609)
- SMARCB1 (SWI/SNF related BAF chromatin remodeling complex subunit B1): intellectual disability, autosomal dominant 15 (OMIM:614608, 4/4)
- SMARCE1 (SWI/SNF related BAF chromatin remodeling complex subunit E1): Coffin-Siris syndrome 5 (OMIM:616938)
- SMG9 (SMG9 nonsense mediated mRNA decay factor): NEURODEVELOPMENTAL DISORDER WITH INTENTION TREMOR, PYRAMIDAL SIGNS, DYSPRAXIA, AND OCULAR ANOMALIES (OMIM:619995, 1/5)
- STAMBP (STAM binding protein): microcephaly-capillary malformation syndrome (OMIM:614261)
- STAT3 (signal transducer and activator of transcription 3): hyper-IgE recurrent infection syndrome 1, autosomal dominant (OMIM:147060, 8/8)
- STXBP1 (syntaxin binding protein 1): 9q33.3q34.11 microdeletion syndrome (ORPHA:495818, occasional)
- TAF4 (TATA-box binding protein associated factor 4): intellectual developmental disorder, autosomal dominant 73 (OMIM:620450, 1/1)
- TBL1XR1 (TBL1X/Y related 1): Pierpont syndrome (OMIM:602342)
- TBX1 (T-box transcription factor 1): 22q11.2 duplication syndrome (ORPHA:1727, occasional)
- TCTN3 (tectonic family member 3): Orofaciodigital syndrome type 4 (ORPHA:2753, very frequent)
- TMCO1 (transmembrane and coiled-coil domains 1): craniofacial dysmorphism, skeletal anomalies, and impaired intellectual development 1 (OMIM:213980); Cerebrofaciothoracic dysplasia (ORPHA:1394, very frequent)
- TOGARAM1 (TOG array regulator of axonemal microtubules 1): Joubert syndrome 37 (OMIM:619185, 1/5)
- TONSL (tonsoku like, DNA repair protein): SPONASTRIME dysplasia (ORPHA:93357, occasional)
- TRIM37 (tripartite motif containing 37): mulibrey nanism (OMIM:253250, 38/42)
- TRIP13 (thyroid hormone receptor interactor 13): Mosaic variegated aneuploidy syndrome (ORPHA:1052, occasional)
- TRMT10A (tRNA methyltransferase 10A): Primary microcephaly-mild intellectual disability-young-onset diabetes syndrome (ORPHA:391408, occasional); microcephaly, short stature, and impaired glucose metabolism 1 (OMIM:616033, 1/3)
- TWIST2 (twist family bHLH transcription factor 2): Barber-Say syndrome (OMIM:209885, 8/12)
- UBR5 (ubiquitin protein ligase E3 component n-recognin 5): neurodevelopmental disorder with speech delay and behavioral abnormalities (OMIM:621372, 1/1)
- VPS33A (VPS33A core subunit of CORVET and HOPS complexes): mucopolysaccharidosis-plus syndrome (OMIM:617303, 13/13)
- VPS53 (VPS53 subunit of GARP complex): pontocerebellar hypoplasia type 2E (OMIM:615851, 2/2)
- WBP11 (WW domain binding protein 11): vertebral, cardiac, tracheoesophageal, renal, and limb defects (OMIM:619227, 1/11)
- WDR35 (WD repeat domain 35): Short rib-polydactyly syndrome, Verma-Naumoff type (ORPHA:93271, frequent)
- WLS (Wnt ligand secretion mediator): Zaki syndrome (OMIM:619648, 8/8)
- WNT5A (Wnt family member 5A): Autosomal dominant Robinow syndrome (ORPHA:3107, very frequent)
- YWHAE (tyrosine 3-monooxygenase/tryptophan 5-monooxygenase activation protein epsilon): 17p13.3 microduplication syndrome (ORPHA:217385, very frequent)
- ZNF341 (zinc finger protein 341): hyper-IgE recurrent infection syndrome 3, autosomal recessive (OMIM:618282)

Genes in whose patients this phenotype was looked for and not seen (2):
- GTF3C3 (general transcription factor IIIC subunit 3): neurodevelopmental disorder with dysmorphic facies, brain anomalies, and seizures (OMIM:621201, 0/12)
- PAN2 (poly(A) specific ribonuclease subunit PAN2): developmental delay with variable cardiac and renal congenital anomalies and dysmorphic facies (OMIM:621384, 0/5)
